Organism: Homo sapiens
Source: ChEA3 tissue library, ovary
Content: genes co-expressed with the factor in samples of this tissue

Co-expressed genes (300):
MTA1 WDR18 ZNF358 ZNF787 TMEM115 CEP131 NOP53 HSPBP1 UBTD1 MAP1S FBXL19 FBXW5 TMEM161A ATAD3A RABL6 ORAI1 CAPN10 ZNF768 SH3GL1 POLD1 THAP4 C1orf159 DVL1 MAP2K2 CTB-50L17.10
WIZ RNF126 CDK11B BCAR1 GIT1 SLX9 DOHH SCRIB RPL28 TRMT61A CHERP SGTA NELFB AKT1S1 GIPC1 MYPOP IFRD2 ZNF668 ARL6IP4 NOC4L NCLN BRAT1 ZNF598 MAZ PRMT1
RAB40C CIZ1 SNRNP70 CD276 IRF2BP1 ARHGDIA TMEM250 GPR137 LRRC45 HGS DUS1L POMGNT2 PTOV1 GPS1 TRIM28 NCKIPSD FASN TTLL12 SSNA1 SPINDOC CSNK1G2 RFNG SLC75A1 SOCS1 NT5DC2
BTBD2 SLC39A13 DDX54 TP53I13 TSR3 SRM PKN1 LRFN4 PCGF2 DAZAP1 CBX2 GATAD2A NR2F6 RHBDD3 BCKDK NPRL3 FDXR MED16 BAX CCDC124 TMUB1 HSF1 SYDE1 EIF3G ARFGAP1
TRMT1 UBXN6 ZNF628 H2AX SF3A2 FAAP100 MLST8 ARHGEF40 ZSWIM9 TRMT2A SLC35H1 TSPAN4 CORO1B PEDS1-UBE2V1 DGKZ DAPK3 XRCC3 NCOR2 RECQL4 ADM5 RAB1B PTGES2 RUVBL2 EPN1 MZT2B
UBQLN4 TMEM259 ABHD8 MED26 SIX5 PHLDA3 DMWD GAS2L1 GNB2 ADRM1 SLC19A1 NT5C PTPN23 SSBP4 CASKIN2 GFER FKBP8 PTBP1 LTBP4 SHISA5 GADD45GIP1 SMARCA4 ATP13A1 PPAN GTF2F1
PHRF1 SCAND1 PKN3 CACTIN RTL8C MLLT1 MAP3K11 MAD1L1 SIRT6 SHARPIN CDC42EP2 MRPL4 MXD3 CHMP1A PNKP ERF DDX41 SORBS3 GRWD1 VPS51 CHPF AIP SLC4A2 DDX49 B4GALT2
JMJD8 NPDC1 PIGQ ZNHIT2 PTF1A CRTC1 MRPS2 KLHL17 DNAJC4 ACOT7 KIAA2013 TELO2 NFKBIL1 ZNF444 MICALL1 LRRC20 PYY2 ZC3H3 ATG4B SLC38A10 OGFOD3 EEFSEC G6PC3 TWIST2 ZNF784
UPF1 PCBP1 GAR1 VPS18 RCC1L CLTB ADCK5 AKAP8L OXCT2 TMEM109 VPS37C AGRN HNRNPM ATP6V0C REXO1 CTU1 CD320 PWWP2B PITX1 ARHGAP39 SPATC1L STK25 NTSR1 ABHD14A MCM5
MRPL12 MUS81 DNAJB2 SURF6 SPNS1 CLPP NAT14 RAB11B UBALD1 BOP1 PEX10 INTS1 AGPAT2 DPP7 RBM42 CPTP SOX12 GET4 GLI4 ULK1 ARHGEF18 PITPNM1 WASH2P LONP1 RALY
VPS37D HIRA FZR1 AP3D1 RNH1 PUS1 ZMIZ2 CTDNEP1 TMEM94 FAM171A2 IRAK1 RBM14 SEPTIN9 RFX1 RP11-274B21.3 IPO13 HRAS BAG6 PFN1 WDR6 MRPL23 KMT5C RP11-274B21.4 CDT1 TEDC1
THOP1 MACROD1 EGFL7 TBC1D17 BCL9L E4F1 NOC2L PLEKHM2 NDOR1 RAC3 TSC22D4 MED24 RNF26 WASH7P RPL13 C16orf86 RNF40 RPS6KA4 TAF1C E2F4 PNPLA2 MAP7D1 SPOUT1 ARL2 HPCAL1

Transcription factor: ZNF219 (zinc finger protein 219)
